Organism: Homo sapiens
Source: PanelApp Australia gene panels (green: diagnostic grade; amber: borderline; red: low evidence)

Genes on the panel (16):
- B3GALT6 (beta-1,3-galactosyltransferase 6): green, (biallelic; Ehlers-Danlos syndrome, progeroid type, 2 615349; Spondyloepimetaphyseal dysplasia with joint laxity, type 1, with or without fractures 271640)
- B3GAT3 (beta-1,3-glucuronyltransferase 3): green, (biallelic; Multiple joint dislocations, short stature, craniofacial dysmorphism, and congenital heart defects, 245600; Larsen alike phenotype  (skd incl))
- CANT1 (calcium activated nucleotidase 1): green, (biallelic; multiple epiphyseal dysplasia type 7, 617719.; Desbuquois dysplasia 1 251450)
- CHST14 (carbohydrate sulfotransferase 14): green, (biallelic; Ehlers-Danlos syndrome, musculocontractural type 1 601776)
- CHST3 (carbohydrate sulfotransferase 3): green, (biallelic; Spondyloepiphyseal dysplasia with congenital joint dislocations (recessive Larsen syndrome) 143095)
- CSGALNACT1 (chondroitin sulfate N-acetylgalactosaminyltransferase 1): green, (biallelic; Skeletal dysplasia, mild, with joint laxity and advanced bone age, MIM# 618870) PMID:31705726 PMID:31325655
- EXOC6B (exocyst complex component 6B): green, (biallelic; SPONDYLOEPIMETAPHYSEAL DYSPLASIA WITH JOINT LAXITY, TYPE 3 618395) PMID:26669664 PMID:30284759
- FAM20B (FAM20B glycosaminoglycan xylosylkinase): amber, (biallelic; FAM20B GLYCOSAMINOGLYCAN XYLOSYLKINASE 611063) PMID:30847897
- FKBP14 (FKBP prolyl isomerase 14): green, (biallelic; EHLERS-DANLOS SYNDROME WITH PROGRESSIVE KYPHOSCOLIOSIS, MYOPATHY, AND HEARING LOSS 614557) PMID:28617417 PMID:22265013
- FLNA (filamin A): green, (x-linked; Otopalatodigital syndrome, type II -304120; Melnick Needles syndrome 309350)
- FLNB (filamin B): green, (both monoallelic and biallelic; Atelosteogenesis, type I 108720; Atelosteogenesis, type III 108721)
- GZF1 (GDNF inducible zinc finger protein 1): green, (biallelic; Joint laxity, short stature, and myopia, MIM# 617662; Larsen-like syndrome) PMID:28475863 PMID:33009817
- KIF22 (kinesin family member 22): green, (monoallelic; Spondyloepimetaphyseal dysplasia with joint laxity, type 2 603546)
- PLOD1 (procollagen-lysine,2-oxoglutarate 5-dioxygenase 1): green, (biallelic; EHLERS-DANLOS SYNDROME, KYPHOSCOLIOTIC TYPE, 1 225400) PMID:1345174 PMID:11001813
- SLC10A7 (solute carrier family 10 member 7): green, (biallelic; Short stature, amelogenesis imperfecta, and skeletal dysplasia with scoliosis 618363; skeletal dysplasia and amelogenesis imperfecta) PMID:30082715
- XYLT1 (xylosyltransferase 1): green, (biallelic; DESBUQUOIS DYSPLASIA 2 615777) PMID:23982343 PMID:24581741

Panel: Multiple joint dislocations and laxity
Created and maintained by VCGS
Parent terms: is a Skeletal disorders
